Gene set: PMC2774277-pone.0007856.s004.xls-DOWN E5-E7-Unnamed 2
Species: Homo sapiens
Database: Enrichr library Rummagene signatures
Study: PMC2774277
Set type: gene sets mined from supplementary tables of open-access papers
Resource: https://rummagene.com/

Labelled down (53):
ST8SIA6, COL4A5, NOLC1, COX11, ATP6V0D2, TOX3, B4GALT6, PRSS35, BORA, RSPO3, BRI3BP, SF3B3, GTF2H5, SSB, PODXL, CRHBP, TSPAN8, LRRC42, POP4, PPIP5K2, VRK1, DPH6, ASAP1, NUDT5, APOO,
TNFRSF19, TMEM119, HSPH1, NDP, ALCAM, CAPN8, MAP2K2, HAND2, SCIN, GLUL, BNC1, GUCY2C, NAA50, BANP, ATP6V1G3, TTK, HPGD, ALDH1A2, SFRP1, TMX3, CHODL, KIF2C, AGRN, NPM3, PITX2,
BMERB1, HSPA9, TTLL12
